Organism: Homo sapiens
Source: Harmonizome dataset Achilles Cell Line Gene Essentiality Profiles
Set type: cell line
Association: gene-cell line associations by sensitivity of cell line to gene knockdown
Measurement: relative cell proliferation

Increased fitness (287):
IFNA2, CSF3R, SREBF1, LSR, CAPN5, AP2M1, RNF24, CEPT1, MTCH2, PDCD6IP, PPP4R1, RP1, MRM2, IFIT3, GAPDH, KIR2DS2, TXNDC15, ZKSCAN1, PADI3, SLC19A3, OR8S1, CDAN1, SLC4A9, IRF2BP2, HLA-E,
KIR2DL4, SPINK2, POLE, SLC28A2, STX17, TGFB1I1, ZNF702P, SLC2A11, RTRAF, NOCT, CBLL2, PARP10, ZNF362, MCHR1, PSME1, OR2L3, KIR2DS5, PLK2, DCTN4, TP53BP1, WFDC11, FAS, BST2, VN1R5, MOB3A,
PRPF3, AHCY, STX5, STX1B, CTSB, SAE1, SLC35E2B, FBXO24, KRT1, AATF, SPCS2, UBE3A, NDUFA10, ZNF672, IL12RB1, RBM15, RNF168, ADGRF1, UVRAG, ZNF81, KIR2DL2, FURIN, SLC2A4, POC1A, SPR,
PLXNA4, TRPM2, TAS2R4, DECR1, CHRNA1, ERBB2, DCLRE1B, RRM1, PAF1, REPIN1, ZNF721, GATAD1, BCR, ZNF587, SLC35E4, ZNF25, KIR3DS1, ACOT12, ZNF860, UBE2I, AGTR1, BRD2, IL27RA, ARID1A, CBR1,
CETP, AP3S2, PTENP1, BRCA1, SLC25A40, SYNJ2, SNRNP200, APEX1, NMNAT1, SPOCK3, PARP8, SLC31A1, KIR2DS4, PCYOX1, FFAR2, RRN3, CD302, FBXO9, FBXW2, PTEN, RNF17, EPCAM, MYO3B, DLL3, CLXN,
WIF1, HRG, LMNB1, TIMP3, ZNF613, ERCC6L, CCDC12, MAP7D1, C8A, ZNF714, NXF3, ZSCAN5A, ZNF554, PROC, MPG, OR10R2, TERF1, LMO4, PGD, QDPR, USP14, ZNF141, NCOA4, NCBP1, UGT1A3,
COX4I1, ANAPC16, PDE11A, ZNF563, SUB1, PABPN1, NRL, MDC1, KIR2DL1, CIRSR, SLC2A3, ZNF417, RRAGC, DELEC1, SLC28A3, ADAR, KCNJ10, PPP1R10, ZNF100, ACTL8, ARSA, FGD4, CNOT4, ZNF320, ACKR5,
BCL7C, ZFP64, XBP1, GAB1, SLC9A8, AK3, NOP16, SLC16A12, EPHA8, RGN, ZNF208, BCL2L2-PABPN1, ITGAL, MEX3B, HMOX2, SRPRA, QRSL1, UBXN8, TAF8, PAN3, CLN8, SLC19A2, ING2, SLC15A2, MMP28,
TEC, SLC39A1, BARHL1, ZNF845, CNGA1, ROCK2, PTPN1, EMX1, ARPIN-AP3S2, ARF5, IP6K3, SEC23B, UBAP2, BPTF, HOXA9, TLE1, STS, ZNF148, R3HDM2, PTGR2, ANAPC2, CEBPZ, PAWR, TANK, CHRD,
AKIP1, PLPP1, LEFTY1, TFPI, MMP14, PUF60, GSDME, CAD, HK3, LAPTM4A, SLC17A7, HNRNPR, KLRC3, ADAM29, RHAG, NR0B2, RNF25, ZNFX1, MMP23B, HLA-DQA1, GPR174, NOTCH2, CASP2, POLM, ALG1,
IRF2BPL, OR2B2, XIAP, CD96, RASSF2, TMF1, MC3R, MPO, NELL2, SLC17A5, GFOD1, CTRL, PTCH1, TPM3, FAF2, ARHGEF1, SGO1, LGSN, IREB2, ST8SIA2, NLRP3, ELOC, ZNF257, SLC30A1, KRT3,
RNF144B, PSMD11, CCL26, ITGB1, TMEM33, CD84, ZNF462, TRIM24, WNT1, SMAD2, ST6GALNAC2, OR13A1

Decreased fitness (352):
PAPSS2, SLC30A9, PITX3, SLC16A8, RAB11FIP5, PARP1, APOBEC3G, GSR, CHST1, CACNA2D3, DHX29, PAN2, HSD11B1L, SGCE, DSCAM, RPSA, DTX1, GTPBP1, FOXC1, ACP7, FUBP3, DLG5, FOXD4L5, ACVRL1, RYR1,
FOXD2, HIF1A, PPM1G, GPX6, SLC35B4, IGF2, ELAC2, SKAP1, PDCD1LG2, OTUD7A, LHX8, RPSA2, ST6GALNAC4, RPS19, RNF152, L3MBTL2, PIK3CD, ARHGEF25, TUSC1, SERPINA12, KLK8, OR2G2, GRSF1, JDP2, FOXD4L4,
RPS6, CELA2B, IL1B, RPSAP9, CTDSP1, GNB1L, PIP5K1C, PTGER2, RASAL1, PTGDS, CRYBB1, EGR3, H4C13, PPP2R3B, RPL37, MLC1, LHX5, PRPH2, TPSD1, ICMT, DUSP22, ITGA4, EPHA7, SLC7A2, FZD8,
SPARC, KISS1, RRAGB, IFT27, ARF4, STON1-GTF2A1L, NPTN, GTPBP3, ERG, PRDM16, GPX1, GALNS, LOC647208, CACNA1F, LOC390705, SNAPC4, GRHL2, IARS1, CNGB3, PRKCQ, TEAD3, IGSF8, SYT3, RAB33A, ABL2,
HTR1D, SHOX2, FFAR3, ZNF146, OR2T1, SDS, CX3CL1, PAPOLA, AGBL3, CKS2, SUPV3L1, PEX1, WDR44, PSMD9, DMTF1, ROGDI, DYNLT3, TRIM41, RPA2, DDX49, OLIG3, ITGB4, CAND1, TK1, MXD3,
MRPS21, OC90, L3MBTL1, OR2S2, RHD, UCN, ABLIM3, DPP3, PLCD3, WTAP, TWF1, LRP3, TTLL4, ATP6V0A4, PTGER1, PLXNB1, RNASEH2A, KRT73, SLC5A11, RPP25, MTRR, SLC39A7, LRSAM1, CAPSL, PLCH1,
C1QA, D2HGDH, MYF6, UBL4A, H2AC20, TRPM6, BUB1, IL1R1, GSC, ZBTB17, AMPD3, FNTA, H4C9, CALML3, H1-2, TRRAP, NDUFB9, ABCC13, TMOD1, HOXA10, CDK11B, SERPINB8, RPS15, HPD, GDF15,
RCN1, RAD9A, FZD9, PFN1, TBC1D9B, RXRB, GRK7, ZRANB2, MOGAT1, DUSP18, MUSK, FAM120A, TGIF1, PHF11, PIK3CG, MSMO1, CACNA2D2, PPARG, CYP2C9, ADAMTS18, SIAH3, UBQLN1, RPL23A, PEX3, TRIM31,
SYT9, EXOC2, FOXE3, SDR9C7, DICER1, TRIM26, TUBA1A, MAPKAP1, AKR1A1, SLC7A10, PRSS2, NCOA3, COX8A, TPMT, CCDC71, PKD2, OXSM, PCDHB9, MBIP, SLC2A5, MORC3, BGLAP, MPPED1, MAPKAPK5, SOX14,
DNM2, PCDHB11, NDUFB7, ZNF490, LIG4, CST3, TP73, TRIM36, MYBL2, NRGN, MAFK, CHST14, DHRS4L2, SEMA3D, PMM1, POLR1C, LARGE2, KARS1, RHOG, PITRM1, RPGR, MNX1, CPSF1, PLXND1, DLD,
PDHB, ANOS1, ADORA1, UNKL, DDX18, LGR6, RHCE, PHKG1, TRIM25, USP40, HCAR2, SCARA3, NDOR1, SIN3B, ASH2L, PDIA6, ZNF57, ERF, CRX, GPR143, LAMA3, CPA2, DNAJB11, ARHGEF15, PMF1-BGLAP,
FGFR1, SOX6, ITPR3, APOO, TPSG1, USP1, HSD11B2, SIRPA, BACH2, CCR7, KLK12, PPP3CB, YAP1, FOXB1, SLC35D4, PCDHGA10, ZNF8, ACCS, TCEAL1, CTSD, KCNA6, RPS14, GCKR, SOX18, TNPO3,
SLC3A2, BMP2, PLOD3, HTRA4, GPR146, ACADL, OTUB2, NLGN4X, ADD1, CANX, WFDC12, PNPT1, EP300, BLOC1S1, SFN, PDXK, PECR, PHF3, ZNF680, DLK2, TNPO1, LRRK2, RPS13, KATNB1, LOC100508408,
CDKL4, NECTIN2, ARHGEF3, MCHR2, RHBDD3, ALDH9A1, TLX1, RPGRIP1, SLC25A13, EGR2, HSD17B12, AANAT, ACACB, SMARCA4, UBE3B, RAB43, TRAF1, RNF113A, ADGRD2, ZNF576, PPT2-EGFL8, ADPRHL1, G6PC2, ADRA1B, PRSS12,
TRIP4, DNASE1L2

Gene set: RMUGS
cell line derived from ovary (Cancer Cell Line Encyclopedia)
